# chronic ulcer of skin

Organism: Homo sapiens
Source: Alliance of Genome Resources disease annotations
Evidence codes: IAGP association of genotype and phenotype; IDA direct assay; IEA electronic annotation; IEP expression pattern

An ULCER of the skin and underlying tissues.

Associated genes (5):
- FGF2 (fibroblast growth factor 2): implicated, IDA PMID:19638336
- ICAM1 (intercellular adhesion molecule 1): marker, IEP PMID:8099861
- MMP9 (matrix metallopeptidase 9): implicated, IAGP PMID:21455563
- PDGFA (platelet derived growth factor subunit A): marker via orthology, IEA based on Pdgfa (Rno)
- PDGFRA (platelet derived growth factor receptor alpha): marker via orthology, IEA based on Pdgfra (Rno)

Further genes annotated to more specific terms (8):
FGFR2, HIF1A, IL10, KDR, MMP2, PSTPIP1, SLC11A1, VEGFA

Identifier: DOID:8549
Synonyms: callous ulcer; indolent ulcer; skin ulcer; skin ulcers
Parent terms: is a skin disease; is a Ulcer
Child terms with annotated genes: Buruli ulcer disease (1); ulcer of lower limbs (1); pyoderma gangrenosum (3); decubitus ulcer (5)
